# TMEM64

Organism: Homo sapiens
Source: miEAA, NPInter mature

microRNAs (114):
hsa-miR-101-3p hsa-miR-1200 hsa-miR-1226-3p hsa-miR-1245a hsa-miR-1251-5p hsa-miR-125b-2-3p hsa-miR-1272 hsa-miR-1278 hsa-miR-130a-3p hsa-miR-130b-3p hsa-miR-132-3p hsa-miR-134-5p hsa-miR-145-3p hsa-miR-150-3p hsa-miR-15b-3p hsa-miR-181b-5p hsa-miR-181d-5p hsa-miR-182-3p hsa-miR-186-3p hsa-miR-187-3p hsa-miR-1912-3p hsa-miR-19a-3p hsa-miR-19b-1-5p hsa-miR-19b-2-5p hsa-miR-200c-3p
hsa-miR-205-3p hsa-miR-2054 hsa-miR-21-3p hsa-miR-2113 hsa-miR-2115-3p hsa-miR-212-3p hsa-miR-218-1-3p hsa-miR-223-3p hsa-miR-23a-3p hsa-miR-23b-3p hsa-miR-23c hsa-miR-301a-3p hsa-miR-301b-3p hsa-miR-302a-3p hsa-miR-302f hsa-miR-3065-3p hsa-miR-30a-3p hsa-miR-30b-3p hsa-miR-30c-1-3p hsa-miR-30d-3p hsa-miR-30e-3p hsa-miR-3118 hsa-miR-3120-3p hsa-miR-3133 hsa-miR-3136-5p
hsa-miR-3161 hsa-miR-320a-3p hsa-miR-320b hsa-miR-320c hsa-miR-320d hsa-miR-323b-3p hsa-miR-331-3p hsa-miR-335-3p hsa-miR-338-3p hsa-miR-340-3p hsa-miR-361-3p hsa-miR-369-3p hsa-miR-374a-3p hsa-miR-374c-5p hsa-miR-377-3p hsa-miR-4251 hsa-miR-4262 hsa-miR-4269 hsa-miR-4282 hsa-miR-429 hsa-miR-4295 hsa-miR-4307 hsa-miR-4311 hsa-miR-4325 hsa-miR-4328
hsa-miR-4429 hsa-miR-454-3p hsa-miR-495-3p hsa-miR-499a-3p hsa-miR-539-5p hsa-miR-548a-5p hsa-miR-548b-3p hsa-miR-548c-3p hsa-miR-548d-3p hsa-miR-548f-3p hsa-miR-548g-3p hsa-miR-548h-5p hsa-miR-548i hsa-miR-548j-5p hsa-miR-548p hsa-miR-548w hsa-miR-548x-3p hsa-miR-551b-3p hsa-miR-556-3p hsa-miR-559 hsa-miR-570-3p hsa-miR-573 hsa-miR-579-3p hsa-miR-593-3p hsa-miR-600
hsa-miR-605-5p hsa-miR-622 hsa-miR-627-5p hsa-miR-641 hsa-miR-655-3p hsa-miR-759 hsa-miR-802 hsa-miR-875-3p hsa-miR-888-3p hsa-miR-889-3p hsa-miR-891b hsa-miR-9-3p hsa-miR-921 hsa-miR-924
